transcription factor TFIIIC complex
Sus scrofa, Gene Ontology annotations

A heterotrimeric transcription factor complex that is involved in regulating transcription from RNA polymerase III (Pol III) promoters. TFIIIC contains three conserved subunits that associate with the proximal Pol III promoter element, and additional subunits that associate with sequence elements downstream of the promoter and are more diverged among species. It also functions as a boundary element to partition genome content into distinct domains outside Pol III promoter regions.

Identifier: GO:0000127
Parent terms: is a RNA polymerase III transcription regulator complex
Aspect: cellular component
Evidence codes: IBA biological aspect of ancestor; IEA electronic annotation

Genes annotated directly (6):
- GTF3C2 (general transcription factor IIIC subunit 2): part of, IBA; IEA
- GTF3C4 (general transcription factor IIIC subunit 4): part of, IEA
- GTF3C3 (general transcription factor IIIC subunit 3): part of, IBA; IEA
- GTF3C6 (general transcription factor IIIC subunit 6): part of, IBA; IEA
- GTF3C5 (general transcription factor IIIC subunit 5): part of, IEA; IBA
- GTF3C1 (general transcription factor IIIC subunit 1): part of, IEA; IBA
